DAXX (death domain associated protein) (part 2 of 3)
Homo sapiens, GTRD 20.06

Method: at least one ChIP-seq meta-cluster of the factor in the promoter, -1000 to +100 bp from the transcription start site

Bound genes, continued:
SPIN4, AC018616.1, ENO1, TPD52L2, H3P33, IBTK, AL358933.1, TMEM259, MTHFD2, FOSL1, PRKCH, EXD1, NTHL1, DENND4C, ITGAE, ATP8B2, EPOR, AP003555.1, NREP, UNC45A, ZNF343, TLCD5, RPRD1B, RGS2, MFSD8,
SIX2, TGFB1, RNA5SP155, RNVU1-19, ABHD6, P4HA1, MTA2, LHX4, ENSG00000279302, ATXN2-AS, AC016822.1, VASH2, SHB, ENSG00000272663, LDLRAD3, AL357033.3, KLHL20, TMEM140, U2SURP-AS1, RNF11, DNAJC11, ENSG00000236420, RAD17, ENSG00000224157, DISC1,
GLDN, RAD9A, TUT1, MAP2K2, AL354919.1, TIMMDC1, RNASET2, USP24, SYNE2, ASNSD1, ZNF385A, GEMIN8, PHF19, TXNRD1, FRMD4B, AC010336.1, ENSG00000267059, JMJD8, ZC3H12C, C4orf51, ATXN1L, RNU7-11P, QNG1, LINC01914, FADS1,
ENSG00000278999, SNRK, UTS2B, YARS1, SRCAP, TMEM101, INTS14, SP5, LIN9, SGTA, ZCCHC24, BAD, CRTC2, NFXL1, PGAP1, AC012038.1, Z95114.4, AQP5, DENND4A, PPP1CB, ENSG00000232728, LGALS1, USP37, NSMCE1-DT, RELT,
NUB1, JADE1, CALM2, ZNF251, MRPL18, PPP1R12B, MIA3, MRPL4, TNFRSF10A, ITGA3, DENND6A, TTC23L, AL050403.2, PCBP2, KPNA7, VARS1, TRIM31, LMAN1, MIER1, ASB9, RHOBTB3, ENSG00000267740, ARF6, ENSG00000261884, BEGAIN,
DCUN1D5, HEXIM2, CENATAC, BGLAP, MFSD11, FAXDC2, ENSG00000272662, Z94721.1, TNIP2, EIF4G1, GDPGP1, RNA5SP40, NDUFA10, C9orf85, XPO6, AC104532.2, TICAM2, ENSG00000280155, HDAC7, SND1, AC126696.1, MTARC2, AC007823.1, SP7, PDRG1,
PTDSS1, SAMD8, LDB2, PBLD, PRKAG2, TMEM231, AC012313.7, SNORD13, HYLS1, SSR1, SCPEP1, DCLK1, VTRNA1-1, AC008083.3, SLC9A7, IMPA1, ENSG00000274321, ITGB2, CISD3, STK17A, NINJ2, ENSG00000258465, AC010327.5, ARHGEF16, ELOVL6,
KLRC1, ENSG00000273654, GLRX, RNU6-1196P, RPL34-DT, HMGN3-AS1, PYCARD-AS1, NHSL3, LINC00513, ENSG00000262728, ENSG00000227398, RSPH3, FHAD1, MCCC2, MAGEF1, EVPL, INHBA, IFFO1, C8orf44, DNASE1, GPC5-AS1, PRICKLE1, UBXN4, ZNF433, LAMB4,
ZNF217, DAW1, UBALD2, METTL25B, ITGA5, MIGA2, MIR22HG, PA2G4, BMAL2, SERPINI1, ZNF513, CEP350, SKIC2, CCDC192, ARHGAP24, SELENOP, MIR4466, RIPK4, CXXC1, RCC1L, MIR4999, MTDH, ATOSB, SNX27, NEK2,
CDC25A, HSPA5-DT, AC105105.4, SPRY2, AL117379.1, AK4, HOXA13, YBX3, NMI, DKK1, MCL1, RASSF4, PARP2, SCP2, LOC124900256, PAM16, PDP2, ENSG00000272677, IFT122, CFAP20DC, DPP3, SLC12A6, KANSL3, GTF2E2, EVA1C,
RHOC, GREB1L, DFFB, AC078850.2, FBXL2, MCCC1, MNT, GABARAP, PRKAB1, MIR4727, HILPDA, NR2C2, ENSG00000270136, SESN2, ZFP2, TEN1, DAZAP1, KANK1-AS1, MTRF1L, SEC23A, ITGA2B, AL023803.3, ENSG00000227482, USP25, CEP290,
SSBP3, LOC101928796, ENSG00000227702, EBAG9, LINC02739, ENSG00000281039, ESPL1, SGO1, SGPP1, MBNL1, CPS1, ABCC3, CDC42EP1, CLDN2, ENSG00000280367, IMP4, FILIP1, LOC124904642, TNFSF18, PKP4-AS1, SLC25A6, MCFD2, TOB2, ESRRA, NR1H2,
SPATA33, NACA4P, SMARCD2, SLC25A28, GLUD1, NLRX1, ENSG00000224579, SLC71A3P, TMEM134, STAT6, PATZ1, AP003174.1, ADGRA2, ENSG00000279106, ZNF274, WDR74, MMUT, TZMP1, CHML, SMAD1, ENSG00000281126, CLCN6, GFAP, MLLT6, AC013451.2,
GPAT3, CDC34, AL360268.1, SNX25, ENSG00000226570, ZC3H15, AK2, MIMS2, EXOC2, ENSG00000141979, HAGHL, LINC01978, AC010997.3, ATP2B4, AC092941.2, ENSG00000250247, RRS1, ENSG00000262001, SIRT3, GADD45A, THSD4, DUSP12, GSS, TSLIG3B, ZC3H11A,
TRAPPC4, GDF15, ADGRG1, AC015845.2, SMARCAD1, RHBDF2, BUD13, FLNC, EGR1, ZNF549, SRI, SNRNP70, STPG1, MRPS31, CNRIP1, ZGPAT, XPA, LINC02615, RNU2-17P, ADGRF4, CNTNAP2, RN7SKP193, SEMA7A, ENSG00000260430, TCTA,
ENSG00000239552, SAT2, FAM3C, ENSG00000224321, CCDC78, PTGR2, WWC2, CLUH, LINC01915, CXADR, HERC1, LOC124900455, ZNF16, HNRNPH1, AC092067.1, PTBP1, AKT3, PLEK2, CDK11A, SRGAP3, HDDC2, ENSG00000205622, PDIA3, DDIT3, HM13-AS1,
TRPS1, RNF139-DT, HPS1, ENSG00000279673, COX18, OR7E14P, PLAAT3, RPEL1, UBE4A, MIR7973-1, ABHD18, ZNF256, RTN4, GMIP, COL17A1, LINC01781, CTNNBIP1, ASCC2, SAMD10, SLC4A8-AS1, EHD1, CCRL2, GJB2, EARS2, PDZPH1P,
CREB3L2-AS1, ELFN1-AS1, HMBOX1, NRDC, ANKAR, C1QTNF6, AC008080.3, COX6B2, ERI3, AC011891.2, ENSG00000259265, RAD51-AS1, IGF2BP2-AS1, ZRANB2-DT, MINDY2-DT, ARHGEF18, GNAI1, AQP5-AS1, AIFM2, AC010983.1, HOXA10, M6PR, DHX35, WWP1-AS1, FBXO30,
CUX1, IL11RA, ENSG00000274322, KIF4A, RPL21P74, ELANE, ZNF496, RRAS, LAMP2, LINC01482, LAS1L, CXCL3, CDK6-AS1, AAR2, PIPOX, PDZD9, LINC02243, ADO, AC010487.3, RAB24, IDI2-AS1, AC137630.2, HNRNPU, AC111149.2, ANKRD2,
SET, CELSR3, HMGB2, TBCC, IRAG1-AS1, ZNF823, AGTPBP1, RFESD, UBASH3A, LOC105375743, UBN1, NECTIN2, TRIOBP, CDC42EP3, SLC2A13, GSPT2, CCDC51, AC022034.4, GADL1, SPHK1, BBS5, LYPD1, GNAI2, HMGA2, LOC100288416,
SPTB, RNU6-1106P, HOXB3, MSMP, SYF2, GTSE1-DT, MAPKAPK3, ATXN7L3, ENSG00000257488, B4GALT1, LINC01431, SOCS4, ENSG00000279372, SPIN1, CEP250, ZFP91, ENSG00000267852, ZNF410, LINC00973, PLS3, SYNDIG1, AC022146.2, THAP6, MIR3646, ENSG00000177337,
POGK, ATOSA, KDM1A, PSD3-AS1, FCRLB, CDIPT, PMS2P4, RASAL2, LINC00607, CCDC162P, MCM7, SUN2, ENSG00000228437, CDKL1, NOSIP, THTPA, SERPINB7, SLC25A53, ANKMY1, RHEB, ENSG00000228903, KRT18P12, IL15, ZNF674-AS1, CHKB,
ZNF701, GFM1, LINC00632, LINC02620, TNNI3K, FAM89A, DNMBP, IK, MTMR10, CHTF18, AC092675.1, PRDM10, CEP95, TMEM120B, AC062004.1, SLPI, RNF130, AL691482.3, FOXP1, MST1R, APOBEC3B, POPDC2, CHCHD3, ZNF821, GIN1,
MAGOH, MAPK8, SNRPF, ENSG00000256098, PRKN, CPED1, LBH, LMF1, RN7SL446P, MSH3, MICAL3, AC004771.3, ENSG00000280734, BCL10, CYFIP1, ENSG00000218180, TBC1D8, SCOC, ENSG00000233352, SLC38A1, AXL, ADAP1, SCD, CLDN14-AS1, ENSG00000267858,
SLC25A37, MIR7849, COMMD3-BMI1, PRKCE, BMP6, ARL14EP, ENSG00000266575, PARL, JKAMP, LMBR1L, RNF144B, WDR45, SLC25A25, TBX6, RALB, ENSG00000257137, ENSG00000256083, PTPA, AC090409.1, AC015819.2, PPP4R1, PLOD2, KRT15, PTPRZ1, SPACA5,
AC008805.2, PRKCSH, MUC1, GORASP1, LOC102724023, ENSG00000236068, SIMC1, BBOX1, KRTAP20-4, AC133552.5, AC006076.1, PRR7, LCORL, HSPBAP1, RN7SL635P, SLC35D2, TTI1, AC012150.1, U2AF2, ENSG00000219491, EXTL3, SPEF2, MYO18A, AKAP12, CNIH3,
ATP5MG, AC074212.1, LINC02098, MTND2P33, ZNF565, DIP2B, MYDGF, SMYD5, LMAN1L, ATP6V0A1, UFD1, MRPS2, GYS1, ENSG00000241146, IFT140, HDHD5-AS1, FBXO3, ARID5B, SERPINB1, NAALADL2, CFAP298, CAND1, NUTF2, HOXC6, ENSG00000257221,
ENSG00000242147, STAB1, LINC02026, PKIB, AL590133.1, LINC01843, AC111198.1, PRDX1, NAMPT, ZNF416, ENSG00000255073, TUFM, ENSG00000266955, LLPH, AP005432.1, CDKN2C, AL360012.1, ENSG00000265257, ENSG00000258989, PCBP3, BCL2L1, ENSG00000279029, AC027373.1, RNU6-430P, NPTN,
ENSG00000253917, GTPBP3, ENSG00000230024, CCDC12, AK6, SIX1, CDIN1, MOK, RPAIN, ENSG00000231154, ZNFX1, ENSG00000266904, AC015912.1, ENSG00000253512, EEF1D, TBC1D4, EYA3, ATP1B1, YTHDF3, CATIP-AS1, PHLPP1, ENSG00000255188, NRG4, LINC02380, MIR133A1HG,
ENC1, RNVU1-6, SCARA5, ZNF215, MEAK7, BAZ1B, MIR615, MYO15B, ZFHX3, B3GNT5, ENSG00000267194, AL513412.1, AC009486.1, ATP13A3, NFE2L2, TRAF3, TSPAN4, RADX, ENSG00000111671, ANKRD33B, AC021016.3, ZNHIT1, PHF14, DPF3, ZNF44,
ENSG00000224711, ENSG00000276528, MPP3, NOL3, PPA2, ENSG00000224063, PRR14L, TWF2-DT, KRT7, IARS1, AC079313.2, GLIPR1, TEFM, CDCA5, SORBS3, ZNF143, ENSG00000221571, DGKA, HRAS, CD99L2, Y_RNA, NKAP, PLBD2, WDR12, BORCS7,
IQANK1, BBX, ENSG00000272762, TEN1-CDK3, FBXL19, NCOA5, RN7SL418P, RASSF8-AS1, CDS2, ATF3, CCNT1, HIBADH, RN7SL30P, ENTPD6, RTF2, ARFIP1, ZNF443, LINC02352, ZCCHC8, KRTAP2-4, FBXO32, CKS1B, ENSG00000255236, INTS4, ENSG00000279164,
MAFF, WNT7B, NEK7, CD320, SUSD6, DNASE1L3, RANBP17, ENSG00000263020, EPN2, TANK, FAM86HP, ACTG1, SMKR1, SHFL, SLC25A16, PPP1R11, GALT, ENSG00000273062, FBLN1, TBL1X, SNAPC1, MCM3AP-AS1, PRR5L, RNF13, TPRN,
UBR4, SCG2, ANXA2, SYDE2, LDHA, KEAP1, EPS8L1, CCDC9B, BOLA3, AL355490.2, ABCA7, PTP4A2, WHAMM, VPS11, S100A4, MROH2B, TUBG1, ZNF529, EIF2B5, ENSG00000141858, GASK1B, FGF5, MAPK3, MIR4453HG, NHEJ1,
FYN, S1PR1, CCDC57, ENSG00000279407, CERS2, SESN1, ENSG00000255254, PRDX4, PSMC4, ITGB3BP, AF124730.1, ABTB2, CCNC, TMEM234, LENG8, MAP1S, ID2-AS1, FNDC3A, FBXO31, ENSG00000251535, ENSG00000234695, SSTR5, ZNF816, SPTSSB, ZNF77,
DBNDD2, MPC2, TMEM11, GXYLT1, MISO1, MTR, SIRT1, LOC124900339, ZNF225, SMG9, SEC14L2, WDR43, DNAL1, TMEM74B, AC093249.2, AL450992.1, ABCD2, TIPARP, MRPS33, SCUBE1, SDCBP, AC008750.5, RNF10, ANKRD55-AS1, NIPAL4,
ZNF619, LOC100421259, ENSG00000257433, LINC02579, LOC101928924, FBXL17, PHKA2, AUH, RNF216P1, PDZD2, ENSG00000241295, RHOG, TIMM17A, TRIM69, TWIST1, TMEM143, THOC2, DEPP1, AXDND1, RPSAP31, CTPS2, NDUFS6, PI3, PDCD1LG2, GRAMD1B,
ENSG00000226803, TRIM39, AC022613.2, PFDN4, PRR4, MAP4, BRI3, KDM2A, ENSG00000268889, AC003685.1, AC103952.1, MYO10, CCDC24, ARMC2, ENSG00000267526, ENSG00000228242, CCDC88B, POLR3K, LPAR2, RNA5SP531, C16orf46-AS1, GOLGA5, ENSG00000223899, AL592146.1, BRICD5,
ARHGAP15, LINC00933, ENSG00000257818, ELF3, PREB, NGEF, PRKRIP1, MIR100HG, TNS4, PPP1R15B, SSR2, LINC02901, TENM4, BMPR1A, ENSG00000234967, CCR5AS, HPN, ZNF613, MICALL1, PABPN1, FYCO1, DNER, ZSCAN16-AS1, PIK3CD-AS2, TERF2,
RHOB, ENSG00000178882, KCNN4, CORO1B, ARCN1, NRSN2-AS1, ERF, TMUB1, PALS2, SNHG25, RNF103, CHD2, BEST3, EPN3, MGAT1, TRCR1, FAM221A, PLXNB2, C1orf226, ENSG00000254552, ZDHHC20P2, NLGN1-AS1, LANCL1, ENSG00000269921, ENSG00000258620,
AC026785.3, LIFR-AS1, ENSG00000258404, TBC1D5, DCAF8-DT, RPL32, ALDH1A3, ARHGAP26, VPS35L, NQO1-DT, REV1, CP, INPP1, ENSG00000230882, AL163953.1, BRD3, TRIDDENT, ENSG00000249572, NDUFB9, ARVCF, COPA, GIGYF2, MIR554, BRAP, S100PBP,
WWTR1-AS1, ENSG00000230438, AP003064.2, SLC4A1AP, LAMC1, IFI44L, ENSG00000227038, ITPR1, ENSG00000253582, PPM1F, ENSG00000263917, MDH2, MBD5, AL513314.2, SLC43A1, MSANTD2, LINC02709, AC026202.3, DDIT4, ITGB5, SPATA13, CARHSP1-DT, BHLHE40-AS1, ZNF761, GLG1,
MX2, MTSS1, SNORD12C, PCED1B-AS1, EEPD1, TRBJ2-7, ENSG00000243024, SSTR5-AS1, LOC107984948, ZNF805, PNPT1, RNF5, UGGT1, EXOSC4, CDYL, TMEM91, CBX5, EDIL3, LPIN2, S100A11, NKAPP1, AGR2, GFPT2, NNT, AC105935.1,
TTC17, AC073530.1, AL020996.1, UGDH-AS1, PLEKHA3, PSMD14-DT, ZNF766, ACAD10, CARF, ZSWIM6, RPS2P37, RNU6-563P, MIDN, VEZF1, ABHD14A-ACY1, TES, FHIP1A, AC092431.1, NADK, TPRG1, CPVL, LOC100130801, FHL1, RBM26, ZNF664,
PHKG1, SHBG, ZNF146, ENSG00000242849, COBL, CDH26, NCOA2, NDE1, FUCA1, TMCO2, ENSG00000261759, GATAD2A, RAB6A, PCBP4, FAH, SNHG1, HACL2, AC026191.1, SPICE1, SDF2, GATA6-AS1, PI4K2A, MRRF, TCAF1, SCO2,
GPR160, XPNPEP1, ATP6V0CP3, GPATCH2L, MON2, RASGRP2, LOC101928093, ENSG00000279794, DYRK1A, ZNF747-DT, LSM1, ISG20L2, MYO1B, SAP18, RNU6-784P, SLC41A1, ABCA15P, SAP30BP, ZNF182, ZGLP1, PELI1, ACSS2, AP1B1, ENSG00000233747, PDK2,
ENSG00000248993, AC008522.1, JAKMIP1, CDC23, PRRT4, C19orf33, ENSG00000266304, LIMK1, LINC01402, USP36, CCDC70, DUSP9, STX3, SLC39A6, ARL6IP6, FASTKD4, AC025031.4, SRSF4, ENSG00000274269, RIN1, C6orf62, AC099508.1, PHF12, FAR1, PSMB11,
ENSG00000238344, SNX3, ENSG00000269019, DSTN, LGALS3, RIMOC1, AC108751.4, RARS2, TUBAL3, ZNF639, IQCB1, RNASEH1, PINK1, MBL2, MROH1, ENSG00000250770, MACROH2A1, SBF2, ARPP21-AS1, ATR, ADAM17, EPS8L2, C16orf95-DT, RN7SL2, RPS3A,
AL137802.2, GAPDH, ENSG00000184220, ENSG00000279879, FZD5, C1orf174, IL20, ENSG00000229666, AC127522.1, AC084018.1, CA5BP1, FOXRED1, NDUFB3, ENSG00000237892, SCRN3, SCAND1, FABP3, ENSG00000260735, AKAP17A, SLC17A7, RUSC1-AS1, NAGLU, CEP83, ENSG00000276116, AL512288.1,
ANO8, HSPE1-MOB4, PRICKLE3, ENSG00000198106, ENSG00000260475, HMGN3, RN7SKP2, ZUP1, ENSG00000237945, SEC61B, MRPS30, RMND1, PITHD1, GPN1, CLN8, C8orf82, ZNF75D, NCLN, ALAD, TMSB4XP4, ELOVL1, STIM1-AS1, AC074044.1, ENSG00000254678, MIR3681HG,
SCUBE2, UBL5, AC063962.1, ENSG00000257303, UBTF, AC051619.6, MAL2, AGO1, ENSG00000257649, LYPLA2, NF2, ENSG00000250938, CDC42BPB, TRIP12, ZNF23, CCDC18, FASTKD1, MRPS6, IL4I1, SERPINH1, FLVCR2, ZNF670-ZNF695, ZNF8-ERVK3-1, KNTC1, FAM193B,
RN7SL736P, FBXO4, ANKRD40, AC093865.1, SLC12A5, AC008840.1, SLC34A1, TMEM232, ENSG00000250815, HERPUD1, BAG6, XTBD1, ENSG00000232599, TRAF2, AC026691.1, MTMR4, PEX12, MAP4K3, RAP2A, AC007513.1, ATP2A2, CFAP69, NDUFV2, NUP43, AP1M1,
RBMX2, LOC730668, OPLAH, UTP3, BFSP1, ENSG00000215486, AP001363.2, SSPN-AS1, ZNF836, RERE, HIP1R, ENSG00000196951, AC123595.2, LRRC8A, FGF1, CRISP3, FMNL1, ENSG00000242073, RHOBTB2, ALDH3A2, CAPZA2, ENSG00000233387, AC002310.4, ENSG00000224786, ENSG00000159216,
LOH12CR2, ENSG00000267737, ABCF1, PLCD1, CHD3, CILK1, FCGRT, FAM177B, CUL3, YAF2, TBX15, KANK2, ACTMAP, SERGEF, POLD1, MYH9, NEMP2, SF3B3, ETV1, CENPB, ENSG00000268364, ENSG00000255145, EIF3M, MFAP2, VPS72,
EXOSC7, INTS10, LOC124903667, KLF6, CRABP2, MICAL2, NFYC, TMBIM1, BNIP3, STX1A, TTLL8, ECT2, NR2C1, NAT8, S100A9, LINC02958, CCNDBP1, CASP8, ENSG00000130703, ZNF292, TUT4, CAV2-DT, PM20D2, PARP3, SMG1P3,
SNX29P2, EPRS1, COA1, ZNF785, ENSG00000277553, NEK9, PACRG, NUDT16-DT, RBM18, AL450468.2, EFNA3, ITSN2, BNIP3L, ZNF862, MEX3A, PTHLH, RPL21P40, CRK, AJ009632.1, ELP5, HIVEP3, ENSG00000279446, LOC100505774, PMCH, GALNT12,
TNNT1, FHL1P1, ENSG00000226419, ABLIM3, MTM1, ENSG00000236318, PES1, ENSG00000227775, RNU6-821P, SATB2, TMEM63A, ENSG00000228420, PGAM1, AL121790.2, ENSG00000228917, AC127002.2, LINC02304, KTI12, MAP1LC3B, ENSG00000260899, TAMM41, MRPL36, AC026316.2, ASB2, KLHL25P1,
ULK1, MAGOH-DT, PI4KB, ATXN2, NCBP2, CD59, ENSG00000271980, MIR550B1, AC144450.1, CHMP1A, SNX5, RNF7, NFKBIA, PHACTR2, PSMD1, RNU6-883P, ENSG00000249673, TTC1, ABCB9, TP53, SDE2, SCNN1D, CSNK2B, PLAA, SCEL,
CD63, LRPPRC, ALDH1A2, CYREN, CUEDC1, ENSG00000225513, TMEM144, ZBTB26, THAP9-AS1, CIMIP1, BANK1, TIMM50, SLCO4A1-AS1, CRYGS, UGDH, C4orf46, AC091173.1, THAP1, FAM135A, ENSG00000233270, AL121906.1, TTC7A, ZC3H12A, INSIG1, DCPH1,
OLA1, IL6, MRPL2, TSC2, EXOC7, NUMBL, PCDHAC1, TCF7, TCP1, ATP8B4, LOC105371773, SERINC2, LRBA, LINC01124, ZNF395, AP001178.3, ADIPOR1, C2CD2L, RAB30, IRS1, RNU7-156P, IL6R, RBMS1, SMAD6, KPNA1,
C5orf52, YPEL2, LOC105370777, SLC4A7, COMMD1, ZBTB17, AC091179.1, CWC25, IFT46, USP32, MIR4638, ENSG00000257531, FADS2, MRPL35, ENSG00000267582, MTIF2, SSR3, MAP9, RNU6-728P, IER3, RNF207, CEP112, VWA7, IFNGR1, ABHD12,
CSRNP3, AP001180.2, CLDN6, HOXA11-AS, TMEM179B, YJU2B, CCNI, SEMA6D, AC051619.8, RDH5, TOMM40, EMC8, METTL13, CT69, CAPS2, MIR3934, ENSG00000226944, SACK1H, FBXO38, EDEM2, RNU6-564P, USP9X, ENSG00000176912, DPF1, CD109,
KMT5A, TIMM8B, NDP, STAT4, MITF, CARD19, MIR378D2HG, CHILL1, ENSG00000262879, AKAP9, VAV2, MCM4, NBR2, LINC01999, WDR26, SLC25A13, FUZ, KIF13B, MRPS23, MAST2, SLC37A3, AC097372.1, GNAS, ZBTB24, ENSG00000254363,
MAST4, MRPS17, COG7, HACD1, MSANTD3, HOXA1, TRAPPC9, GCC2, ENSG00000228144, MC1R, TJP1, LOC646012, ARHGAP23, ZKSCAN5, ENSG00000148362, RPS14, AL009181.1, NRP2, NSUN3, TMED5, ALKBH7, SOCS2, HSP90B1, CAMK2B, PLTP,
GPR157, ENSG00000266604, CLSPN, PEX5, LOC124903523, SIK3, HCG18, CAAP1, MPV17L2, ITFG1, DLGAP1-AS6, TRIM6, H3-3B, OSBPL7, ZSCAN2, ASXL1, FAM86GP, HYCC2, AC093512.1, VAT1, SYT12, ENSG00000267764, ZMAT1, CHPF, ENSG00000273154,
TMEM14C, ISG20, ENSG00000244560, TMEM200B, RAB11FIP1, CMC4, AIG1, ADH5, POP5, HOXA9, GCNT2P1, CLIC3, APOO, AC012409.4, SPPL2A, ARNT, PRCP, ALDH3A1, ENSG00000267002, BCCIP, SPTLC1P1, CPA4, LAMTOR5-AS1, ENSG00000249755, PPP1R3B,
HSPH1, ZSWIM5, STING1, FLJ46284, ENSG00000256128, HNRNPL, LINC01864, SMAD7, HCG9, CFAP36, MAGI2-AS3, RANGRF, SIVA1, PCDH7, ENSG00000283299, PTER, KALRN, CASC2, IRGQ, FAM9B, LOC124900562, AC104695.4, MMADHC, TSPYL2, ENSG00000228782,
SACK1A, ENSG00000253395, ENSG00000280431, AC011468.5, MCEE, ENSG00000282682, SARM1, NFKBIZ, THAP8, THBS3, MELTF, AC104063.1, VIRMA-DT, STXBP1, CEP128, ENSG00000268279, GON4L, ANKRD1, UBE2S, DAP-DT, TRPV2, TMEM51, PMEL, RIOK3, TBC1D31,
ACTG1P25, DBNL, SRP14, ENSG00000205794, MACROD2, TPI1P2, ZNF764, TFAP2A, UBAC1, CIP2A, ACOX1, DNAJC9, MMP24OS, AC019349.1, ENSG00000251151, SP1, GNA15-DT, ENSG00000257763, SMIM36, ENSG00000255115, ENSG00000268744, AC097641.2, ENSG00000231032, YWHAB, TM7SF3,
AP001267.1, FLI1, NEAT1, SCML2, SLCO4A1, DAPP1, NUPR1, SNCG, GFER, NUCB1, RNF141, STARD13, PDE2A-AS1, AC087521.3, BLOC1S1, RNA5SP320, NTM-AS3, NEK2-DT, HSD17B8, AFG1L, N4BP2L1, VMP1, TNPO3, RCL1, LOC124900275,
IGLV3-22, PCTP, ACTN1, ARPC1B, HNRNPF, PGBD1, CCNB1, PARN, AC113398.2, SLC51B, HSD17B1-AS1, SCARF1, CPQ, SIRPB2, SLC35A4, UBQLN4, NUP155, ENSG00000225760, SLC1A5, ENSG00000263370, HIBCH, ULK4, TAF4, FAM131B-AS2, TMEM167A,
ASB6, ATP11C, LIF-AS1, ZNF224, EYA1, PDS5A, PDHB, TBL1XR1, SFTA1P, MAST1, GPR107, GPRC5A, PXN, SLC20A1, DOC2A, FBP1, ENSG00000235083, GPD1L, ITGB8, ENSG00000277981, SNX24, ZNF296, ABCA5, RBM15, FSCN1,
LAMTOR5, CPA6, EPAS1, EDEM1, RPL36AP21, SAAL1, YAE1-DT, TMEM126A, HCG27, PSMB1, CDK4, ENSG00000184012, UQCRH, GCLM, AC005703.1, AP005264.1, GRB7, ENSG00000260861, RGS20, EDRF1-DT, AP5M1, LOC102606466, MIOS, EFR3B, PLD1,
SNRPD2, AL355112.1, PRORSD1P, CHST2, VPS28, ENSG00000279482, AAAS, DDX54, EP400, PDGFC, RNF20, LOC124901355, REXO5, ENSG00000273297, ANO1, MIR5188, FMO5, TMA7, AC025423.1, PDZD11, SP140L, ENSG00000250061, CAPS, EHD4, HAS3,
STOML1, PPP6R3, EIF1, ENSG00000279329, AL359711.2, ACOX2, ENSG00000266824, MAIP1, ISL1, FRA10AC1, THYN1, ANO10, PHF20L1, ENSG00000244167, ENSG00000237854, LOC124902923, ENSG00000232022, SYBU, RRAS2, GCDH, RN7SL688P, H6PD, SLC9A6, TMEM260, CHD1,
PPP1R21, PPP1R9B, MCUB, WDR13, KLRD1, PI4K2B, TRMT44, PLEKHG3, UQCRQ, USP21, AC018607.1, ACYP1, PSORS1C1, RCN2, PAX9, TOGARAM2, METTL3, ENSG00000231188, GLP2R, POLR2D, HPCAL1, MDM2, TNIP1, TMEM161B, ABCA10,
HLCS, ENSG00000261420, MRPL44, SNORD43, ENSG00000257379, EMC3, ENSG00000253819, LUCAT1, HIKESHI, CNST, SLC38A4-AS1, RBM19, RNF31, BAIAP2, RDH10-AS1, LINC01806, TNS2, TLE6, STMP1, COBLL1, SYNJ2BP, USP34-DT, CLCF1, SUCLG2, PSMA3,
CEP68, ENSG00000228350, AC027335.1, AL445190.1, ENSG00000273004, RNU6-579P, ZNF567, UTRN, KLHL4, NDUFAF6, SYMPK, ANKRD11, RPL26P8, CARHSP1, ENSG00000256221, CMIP, LEKR1, ENSG00000258311, TRAF7, PCNX4, LSP1, ENSG00000258623, DENND5A, SPPL2B, KRT18,
RN7SL299P, LINC01767, PDSS2, HSPB6, FMNL2, RAB34, DUBR, BAP1, ENSG00000237493, ENSG00000120709, ENSG00000270896, TPCN1, AQP7, MCPH1, BZW1, AC007249.1, ELK1, SLC24A1, ODAD1, RAB29, RPS8, AC093152.1, GCH1, AL139099.1, EFCAB13,
ZBTB20-AS4, SIRT7, EPM2A-DT, TMEM62, WDR59, AC008703.1, NEXN-AS1, FAHD2A, SLC22A23, KRT7-AS, ENSG00000233117, DDX47, ATP5MC3, UPRT, Z93241.1, GLMP, NCSTN, ENSG00000251003, SMURF1, LINC01072, SELENBP1, MTMR11, RPS12P7, TRAPPC13, ACAA2,
LOC124902108, IQCK, ENSG00000259003, GPR137, CTBP2, ENSG00000237797, TSPAN5, DYNLT3, ENSG00000258325, ENSG00000231566, CD151, TTC32, USP43, CDC42EP4, HSPA6, TBCD, ATP8B3, RBM15B, MTX1, UMODL1, MIR27A, SNRPA, ENSG00000238290, CFL1, KIAA0513,
ZCWPW2, SLC66A2, RAB5B, LOC105372988, VAV3, ABLIM1, DNAAF6, WTAP, CATSPER2P1, INHBE, TNFRSF10C, POLD3, CCDC117, PHLDB3, TIMP3, SLC25A45, ENSG00000258179, APPL1, REN, H3C5P, GPCPD1, AC005632.3, DOT1L, ENSG00000255338, TUFT1,
APOL2, ENSG00000259380, MIR323B, NDRG1, GNS, ACAT1, SDC2, LINC00940, ATG10, LPCAT3, DUS1L, CHORDC1, NR4A2, OAS2, KRT8, BRF1, PDXDC1, AC019254.1, SH3BGRL3, EEF1A1, ENSG00000115239, ANK3, ATP13A4, FKBP2, RRM1,
RAB11FIP2, ARHGAP11A, HISLA, WAPL-DT, ZNF252P, CD101-AS1, ATAD2B, LAT2, AC004817.3, RN7SL346P, CMTR1, GCNT3, LFNG, INTU, PLXNA4, ST3GAL1, LY6K, PRAC2, FANK1, LMNA, SLC25A4, NR3C1, ABT1, HOTAIRM1, COQ7
